Gene list: mTOR signaling pathway
Species: Drosophila melanogaster
Database: FlyEnrichr library KEGG 2019
Set type: genes taking part in a curated pathway

Genes (65):
Tsc1, eIF4E6, Mo25, Wnt10, Nprl3, Iml1, Vha68-2, Vha36-3, Vha36-2, Wnt6, chico, Akt, sgg, RagC-D, Nprl2, Pkc53E, eIF4E7, Ilp5, Ilp1, Vha68-3, RagA-B, Ilp4, AMPKalpha, Ilp6, Vha14-1,
S6k, Wnt5, Lamtor5, Rheb, IKKbeta, wntD, Sin1, Vha55, gskt, Tti1, Rho1, inaC, Vha14-2, eIF4E4, TBC1d7, Ilp2, CG15719, Atg1, Vha36-1, Vha13, raptor, eIF4E5, arr, rictor, Lamtor1,
Raf, Wdr24, eIF4E3, Pten, Ilp3, Vha26, Pi3K21B, Dsor1, Lkb1, Vha68-1, eIF4E1, Vha44, Lamtor4, Sos, drk
